Gene set: CingulateCortex
Species: Homo sapiens
Database: Enrichr library Human Gene Atlas
Set type: genes expressed above or below average in a tissue or tissue sample
Resource: http://biogps.org/downloads/

Genes (33):
- SHISAL1 (shisa like 1)
- AQP6 (aquaporin 6)
- TACR2 (tachykinin receptor 2)
- SYT3 (synaptotagmin 3)
- PAK3 (p21 (RAC1) activated kinase 3)
- FLJ46361
- C20orf96 (chromosome 20 open reading frame 96)
- TRPC4 (transient receptor potential cation channel subfamily C member 4)
- TRPS1 (transcriptional repressor GATA binding 1)
- SLC39A2 (solute carrier family 39 member 2)
- MEG3 (maternally expressed 3)
- KIF5C (kinesin family member 5C)
- HOXB1 (homeobox B1)
- NTRK3 (neurotrophic receptor tyrosine kinase 3)
- FMN1 (formin 1)
- CNGB1 (cyclic nucleotide gated channel subunit beta 1)
- TMEM62 (transmembrane protein 62)
- CFB (complement factor B)
- TMEM132C (transmembrane protein 132C)
- DTNB (dystrobrevin beta)
- LMAN1L (lectin, mannose binding 1 like)
- TCF7L2 (transcription factor 7 like 2)
- KLHL35 (kelch like family member 35)
- KIF17 (kinesin family member 17)
- GRIA3 (glutamate ionotropic receptor AMPA type subunit 3)
- MED16 (mediator complex subunit 16)
- RGS16 (regulator of G protein signaling 16)
- FLJ30834
- EPHA4 (EPH receptor A4)
- ZFYVE9 (zinc finger FYVE-type containing 9)
- GNAO1 (G protein subunit alpha o1)
- ADGRB1 (adhesion G protein-coupled receptor B1)
- ABCC12 (ATP binding cassette subfamily C member 12)
